Organism: Mus musculus (genes given as human orthologs)
Source: Harmonizome dataset MPO Gene-Phenotype Associations
Set type: phenotype
Association: gene-phenotype associations from phenotyping studies of knockout mice
Measurement: association by various assays depending on phenotype

Genes (17):
CACNA2D2 RC3H1 FOXN1 CRKL CACNB4 KAT6A RIPPLY3 CBX4 ZEB1 TBX1 IL13RA1 RPL22 IKZF1 ANK1 TWSG1 FGFR2 JMJD6

Gene set: abnormal thymus development
anomaly in the formation and/or differentiation of the thymus (Mammalian Phenotype Ontology, MP_0000704)
Link: http://www.informatics.jax.org/searches/Phat.cgi?id=MP:0000704
